# Secondary microcephaly

Organism: Homo sapiens
Source: Human Phenotype Ontology gene annotations

Head circumference which falls below 2 standard deviations below the mean for age and gender because of insufficient head growth after birth.

Genes with this phenotype in their diseases (155):
- ACTG1: Baraitser-winter syndrome 2 (OMIM:614583, 4/7)
- ADAM22: developmental and epileptic encephalopathy, 61 (OMIM:617933, 1/1)
- AMPD2: pontocerebellar hypoplasia type 9 (OMIM:615809, 8/8)
- ARNT2: Webb-Dattani syndrome (OMIM:615926, 6/6)
- ASPNAT: N-acetylaspartate deficiency (OMIM:614063, 1/1)
- ATP1A2: developmental and epileptic encephalopathy 98 (OMIM:619605, 2/6)
- ATP5PO: mitochondrial complex V (ATP synthase) deficiency, nuclear type 7 (OMIM:620359, 1/1)
- ATP9A: neurodevelopmental disorder with poor growth and behavioral abnormalities (OMIM:620242, 5/9)
- BCKDK: branched-chain keto acid dehydrogenase kinase deficiency (OMIM:614923, 16/20)
- BNIP1: spondyloepiphyseal dysplasia, Holling type (OMIM:621345, 1/2)
- BORCS8: neurodegeneration, infantile-onset, with optic atrophy and brain abnormalities (OMIM:620987, 3/3)
- BRAT1: neurodevelopmental disorder with cerebellar atrophy and with or without seizures (OMIM:618056, 1/1)
- C2orf69: combined oxidative phosphorylation deficiency 53 (OMIM:619423, 9/10)
- CACNA1B: neurodevelopmental disorder with seizures and nonepileptic hyperkinetic movements (OMIM:618497, 6/6)
- CARS2: combined oxidative phosphorylation defect type 27 (OMIM:616672)
- CDK4: primary autosomal recessive microcephaly 31 (OMIM:621507, 5/5)
- CDKL5 (cyclin dependent kinase like 5): Atypical Rett syndrome (ORPHA:3095, frequent)
- CERT1: intellectual disability, autosomal dominant 34 (OMIM:616351, 1/3)
- CHASERR: neurodevelopmental disorder with dysmorphic facies, absent speech and ambulation, and brain abnormalities (OMIM:621012, 1/2)
- CHMP1A: pontocerebellar hypoplasia type 8 (OMIM:614961, 1/6)
- CLPB: 3-methylglutaconic aciduria type 7a (OMIM:619835, 4/6)
- CLTC: intellectual developmental disorder, autosomal dominant 56 (OMIM:617854, 2/12)
- COG2 (component of oligomeric golgi complex 2): congenital disorder of glycosylation, type IIq (OMIM:617395, 1/1); COG2-CDG (ORPHA:435934, frequent)
- COG6: Hypohidrosis-enamel hypoplasia-palmoplantar keratoderma-intellectual disability syndrome (ORPHA:363523, occasional)
- COG8: COG8-congenital disorder of glycosylation (OMIM:611182, 1/1)
- COQ9: encephalopathy-hypertrophic cardiomyopathy-renal tubular disease syndrome (OMIM:614654)
- CREBBP: Rubinstein-Taybi syndrome due to 16p13.3 microdeletion (ORPHA:353281, frequent)
- CRLS1: combined oxidative phosphorylation deficiency 57 (OMIM:620167, 1/4)
- CTNNA2: cortical dysplasia, complex, with other brain malformations 9 (OMIM:618174, 4/7)
- DCX: Lissencephaly type 1 due to doublecortin gene mutation (ORPHA:2148, occasional)
- DEGS1: leukodystrophy, hypomyelinating, 18 (OMIM:618404, 3/17)
- DHFR (dihydrofolate reductase): constitutional megaloblastic anemia with severe neurologic disease (OMIM:613839)
- DNM1: developmental and epileptic encephalopathy, 31B (OMIM:620352, 2/2)
- DNM1L (dynamin 1L): encephalopathy, lethal, due to defective mitochondrial peroxisomal fission 1 (OMIM:614388, 3/3)
- DOLK: DK1-congenital disorder of glycosylation (OMIM:610768, 1/4)
- DPM1: congenital disorder of glycosylation type 1E (OMIM:608799); DPM1-CDG (ORPHA:79322, very frequent)
- DPM2: congenital muscular dystrophy with intellectual disability and severe epilepsy (OMIM:615042)
- DYRK1A: DYRK1A-related intellectual disability syndrome (OMIM:614104, 1/2)
- EEF1A2: developmental and epileptic encephalopathy, 33 (OMIM:616409, 1/1)
- EEFSEC: neurodevelopmental disorder with progressive spasticity and brain abnormalities (OMIM:621102, 5/5)
- EFTUD2: Mandibulofacial dysostosis-microcephaly syndrome (ORPHA:79113, very frequent)
- EMC1: cerebellar atrophy, visual impairment, and psychomotor retardation; (OMIM:616875, 3/7)
- EP300: Rubinstein-Taybi syndrome due to EP300 haploinsufficiency (ORPHA:353284, very frequent)
- EXOC2: neurodevelopmental disorder with dysmorphic facies and cerebellar hypoplasia (OMIM:619306, 2/3)
- FASTKD5: (OMIM:621431, 1/3)
- FDXR: multiple mitochondrial dysfunctions syndrome 9B (OMIM:620887, 4/4)
- FGF12: developmental and epileptic encephalopathy, 47 (OMIM:617166, 2/2)
- FOXRED1: mitochondrial complex I deficiency, nuclear type 19 (OMIM:618241, 1/1)
- FRA10AC1: neurodevelopmental disorder with growth retardation, dysmorphic facies, and corpus callosum abnormalities (OMIM:620113, 4/5)
- FTO (FTO alpha-ketoglutarate dependent dioxygenase): lethal polymalformative syndrome, Boissel type (OMIM:612938, 8/8)
- GABBR2: Atypical Rett syndrome (ORPHA:3095, frequent)
- GABRA5: developmental and epileptic encephalopathy, 79 (OMIM:618559, 1/1)
- GABRB2: developmental and epileptic encephalopathy 92 (OMIM:617829, 6/11)
- GCSH: multiple mitochondrial dysfunctions syndrome 7 (OMIM:620423, 1/1)
- GINS3: Meier-Gorlin syndrome 9 (OMIM:621512, 6/6)
- GLS: infantile cataract, skin abnormalities, glutamate excess, and impaired intellectual development (OMIM:618339, 1/1)
- GON4L: Li-Takada-Miyake syndrome (OMIM:621212, 2/2)
- GPT2: glutamate pyruvate transaminase 2 deficiency (OMIM:616281, 7/7)
- GRIN2A: Early-onset epileptic encephalopathy and intellectual disability due to GRIN2A mutation (ORPHA:289266, occasional)
- GTF3C3: neurodevelopmental disorder with dysmorphic facies, brain anomalies, and seizures (OMIM:621201, 2/2)
- GTPBP2: Jaberi-Elahi syndrome (OMIM:617988, 1/1)
- HIKESHI: leukodystrophy, hypomyelinating, 13 (OMIM:616881, 5/6)
- HIVEP2: intellectual developmental disorder, autosomal dominant 43 (OMIM:616977, 3/9)
- HNRNPH2: intellectual developmental disorder, X-linked, syndromic, Bain type (OMIM:300986, 2/6)
- HNRNPR: neurodevelopmental disorder with dysmorphic facies and skeletal and brain abnormalities (OMIM:620073, 3/4)
- HSPD1: leukodystrophy, hypomyelinating, 4 (OMIM:612233, 10/10)
- HTRA2: 3-methylglutaconic aciduria type 8 (OMIM:617248)
- IARS1 (isoleucyl-tRNA synthetase 1): growth retardation, intellectual developmental disorder, hypotonia, and hepatopathy (OMIM:617093, 3/3)
- INPP4A: neurodevelopmental disorder with growth impairment, quadriparesis, and poor or absent speech (OMIM:621354, 14/23)
- IQSEC2: intellectual developmental disorder, X-linked 1 (OMIM:309530, occasional)
- ITPR1: spinocerebellar ataxia type 29 (OMIM:117360, 1/1)
- JAM3: porencephaly-microcephaly-bilateral congenital cataract syndrome (OMIM:613730, 3/3)
- JKAMP: neurodevelopmental disorder with seizures and impaired intellectual and language development (OMIM:621533, 2/2)
- KIF5C (kinesin family member 5C): complex cortical dysplasia with other brain malformations 2 (OMIM:615282, 1/1)
- MBD5: intellectual developmental disorder, autosomal dominant 1 (OMIM:156200, 1/2)
- MDGA2: developmental and epileptic encephalopathy 122 (OMIM:621608, 4/5)
- MECP2: Atypical Rett syndrome (ORPHA:3095, frequent); Rett syndrome (OMIM:312750)
- MED16: Guillouet-Gordon syndrome (OMIM:621220, 1/20)
- MED17 (mediator complex subunit 17): infantile cerebral and cerebellar atrophy with postnatal progressive microcephaly (OMIM:613668, 5/5)
- MFF: MFF-related encephalopathy due to mitochondrial and peroxisomal fission defect (ORPHA:485421, frequent); encephalopathy due to defective mitochondrial and peroxisomal fission 2 (OMIM:617086, 4/4)
- MICOS13: combined oxidative phosphorylation deficiency 37 (OMIM:618329, 3/4)
- MOCS3: Molybdenum cofactor deficiency, type B2 (OMIM:621373, 1/1)
- NACC1: neurodevelopmental disorder with epilepsy, cataracts, feeding difficulties, and delayed brain myelination (OMIM:617393, 5/7)
- NDUFA11: mitochondrial complex I deficiency, nuclear type 14 (OMIM:618236, 4/7)
- NEXMIF: X-linked intellectual disability, Cantagrel type (OMIM:300912, 11/17)
- NGLY1: Alacrimia-choreoathetosis-liver dysfunction syndrome (ORPHA:404454, occasional)
- NTNG1: Atypical Rett syndrome (ORPHA:3095, frequent)
- NTRK2: developmental and epileptic encephalopathy, 58 (OMIM:617830, 1/4)
- OCA2: Angelman syndrome due to maternal 15q11q13 deletion (ORPHA:98794, very frequent)
- PAFAH1B1: lissencephaly due to LIS1 mutation (OMIM:607432)
- PARS2: developmental and epileptic encephalopathy, 75 (OMIM:618437, 3/3)
- PIGA: multiple congenital anomalies-hypotonia-seizures syndrome 2 (OMIM:300868, 3/3)
- PLEKHG2: leukodystrophy and acquired microcephaly with or without dystonia; (OMIM:616763)
- PLPBP (pyridoxal phosphate binding protein): epilepsy, early-onset, vitamin B6-dependent (OMIM:617290, 6/7)
- PMPCB: multiple mitochondrial dysfunctions syndrome 6 (OMIM:617954, 2/5)
- PPP1R12A: genitourinary and/or brain malformation syndrome (OMIM:618820, 1/12)
- PPT1: neuronal ceroid lipofuscinosis 1 (OMIM:256730)
- PRORP: combined oxidative phosphorylation deficiency 54 (OMIM:619737, 1/8)
- PSAT1: PSAT deficiency (OMIM:610992)
- PTRH2: Infantile multisystem neurologic-endocrine-pancreatic disease (ORPHA:456312, frequent); neurologic, endocrine, and pancreatic disease, multisystem, infantile-onset 1 (OMIM:616263, 2/2)
- PUF60: 8q24.3 microdeletion syndrome (ORPHA:508488, occasional)
- PYCR2: leukodystrophy, hypomyelinating, 10 (OMIM:616420, 4/4)
- RAB18: Warburg micro syndrome 3 (OMIM:614222, 12/12)
- RAB3GAP2: Warburg micro syndrome 2 (OMIM:614225)
- RAP1B: thrombocytopenia 11 with multiple congenital anomalies and dysmorphic facies (OMIM:620654, 4/4)
- RBSN: Kariminejad neurodevelopmental syndrome (OMIM:620937, 1/1)
- RFC4: Morimoto-Ryu-Malicdan neuromuscular syndrome (OMIM:621010, 1/1)
- RNU2-2: developmental and epileptic encephalopathy 119 (OMIM:621304, 4/4)
- RNU4-2: neurodevelopmental disorder with hypotonia, brain anomalies, distinctive facies, and absent language (OMIM:620851, 8/39)
- RNU5B-1: neurodevelopmental disorder with seizures and joint laxity (OMIM:621302, 3/10)
- RNU6ATAC: Mendez-Johnson immunoneurologic syndrome (OMIM:621585, 2/2)
- RUSC2: intellectual developmental disorder, autosomal recessive 61 (OMIM:617773)
- SATB1: KOHLSCHUTTER-TONZ SYNDROME-LIKE (OMIM:619229, 2/25)
- SCN1A: developmental and epileptic encephalopathy, 6A (OMIM:607208)
- SDHD (succinate dehydrogenase complex subunit D): Mitochondrial Complex II Deficiency Nuclear Type 3 (OMIM:619167, 1/1)
- SLC12A5: developmental and epileptic encephalopathy, 34 (OMIM:616645)
- SLC18A2: Brain dopamine-serotonin vesicular transport disease (ORPHA:352649, very frequent)
- SLC1A4: Spastic tetraplegia-thin corpus callosum-progressive postnatal microcephaly syndrome (ORPHA:447997, frequent)
- SLC25A12: developmental and epileptic encephalopathy, 39 (OMIM:612949, 1/2)
- SLC25A22: developmental and epileptic encephalopathy, 3 (OMIM:609304, 4/4)
- SLC2A1: encephalopathy due to GLUT1 deficiency (OMIM:606777)
- SLC39A14: hypermanganesemia with dystonia 2 (OMIM:617013, 3/9)
- SLC9A6: Christianson syndrome (ORPHA:85278, frequent)
- SMC1A: Atypical Rett syndrome (ORPHA:3095, frequent)
- SMC3: Cornelia de Lange syndrome 3 (OMIM:610759, 12/16)
- SRSF1: neurodevelopmental disorder with dysmorphic facies and behavioral abnormalities (OMIM:620489, 2/17)
- SUPT7L: FISCHER-ZIRNSAK PROGEROID SYNDROME (OMIM:621130, 1/1)
- TAF2: microcephaly-thin corpus callosum-intellectual disability syndrome (OMIM:615599, 4/4); Microcephaly-thin corpus callosum-intellectual disability syndrome (ORPHA:397951, frequent)
- TBC1D20: Warburg micro syndrome 4 (OMIM:615663, 7/7)
- TBC1D24: developmental and epileptic encephalopathy, 16 (OMIM:615338)
- TBCD: Early-onset progressive diffuse brain atrophy-microcephaly-muscle weakness-optic atrophy syndrome (ORPHA:496641, frequent); early-onset progressive diffuse brain atrophy-microcephaly-muscle weakness-optic atrophy syndrome (OMIM:617193, 8/8)
- TCF4: Pitt-Hopkins syndrome (OMIM:610954, 4/4)
- TM2D3: neurocardiorenal malformation syndrome (OMIM:621379, 1/1)
- TMEM165: TMEM165-congenital disorder of glycosylation (OMIM:614727, 4/4)
- TOMM7: Garg-Mishra progeroid syndrome (OMIM:620601, 1/1)
- TRAPPC12: Early-onset progressive encephalopathy-hearing loss-pons hypoplasia-brain atrophy syndrome (ORPHA:500144, occasional)
- TRAPPC2L: encephalopathy, progressive, early-onset, with episodic rhabdomyolysis (OMIM:618331, 2/2)
- TRAPPC9: intellectual developmental disorder, autosomal recessive 13 (OMIM:613192, 3/3)
- TRIO: Micrognathia-recurrent infections-behavioral abnormalities-mild intellectual disability syndrome (ORPHA:476126, occasional)
- UBA5: developmental and epileptic encephalopathy, 44 (OMIM:617132, 7/8)
- UBE3A (ubiquitin protein ligase E3A): Angelman syndrome due to maternal 15q11q13 deletion (ORPHA:98794, very frequent); Angelman syndrome due to paternal uniparental disomy of chromosome 15 (ORPHA:98795, occasional); Angelman syndrome (OMIM:105830, 20/20); 1 more
- UBTF: childhood-onset motor and cognitive regression syndrome with extrapyramidal movement disorder (OMIM:617672, 5/7)
- UFC1: neurodevelopmental disorder with spasticity and poor growth (OMIM:618076, 7/8)
- UGGT1: Congenital disorder of glycosylation, type IICC (OMIM:621381, 9/11)
- UNC13A: neurodevelopmental disorder with hypotonia, epilepsy, and absent speech (OMIM:621455, 3/6)
- VPS11: leukodystrophy, hypomyelinating, 12 (OMIM:616683)
- VPS50: neurodevelopmental disorder with microcephaly, seizures, and neonatal cholestasis (OMIM:619685, 1/2)
- VPS53 (VPS53 subunit of GARP complex): pontocerebellar hypoplasia type 2E (OMIM:615851, 2/2)
- WARS1: neurodevelopmental disorder with microcephaly and speech delay, with or without brain abnormalities (OMIM:620317, 1/1)
- WDR37: neurooculocardiogenitourinary syndrome (OMIM:618652, 3/5)
- WDR73 (WD repeat domain 73): Galloway-Mowat syndrome 1 (OMIM:251300)
- WWOX: developmental and epileptic encephalopathy, 28 (OMIM:616211, 3/6)
- YRDC: Galloway-Mowat syndrome 10 (OMIM:619609, 2/3)
- ZEB2: Mowat-Wilson syndrome due to a ZEB2 point mutation (ORPHA:261552, frequent); Mowat-Wilson syndrome due to monosomy 2q22 (ORPHA:261537, frequent)
- ZRSR2: orofaciodigital syndrome 21 (OMIM:301132, 1/6)

Genes in whose patients this phenotype was looked for and not seen (1):
- LGI1 (leucine rich glioma inactivated 1): developmental and epileptic encephalopathy 121 (OMIM:621475, 0/4)

Further genes annotated to more specific terms (75):
ACBD5, ACO2, AGTPBP1, ALG1, ALG12, ALG9, ARFGEF2, ASNS, ATP10A, ATP6V0A2, ATP6V1A, ATP6V1E1, CASK, CC2D1A, CCDC88A, CDC42, CDC45, CLP1, COG1, COG7, DIAPH1, EIF2B1, ERCC6, ERCC8, EXOSC3,
EXOSC8, EXOSC9, EXTL3, FAR1, FOXG1, GLYCTK, GOLGA2, GOT2, GRIA2, ISCA1, LAMB2, LGI3, MDH1, MFSD2A, MGAT2, MPC1, NAPB, NDUFS1, PCDH12, PCLO, PLAA, PNKP, PNPO, POMK, PUS3,
QARS1, RARS2, RNASEH2A, RNASEH2C, RNF113A, SCN8A, SEPSECS, SLC25A46, SMPD4, SNAP29, SNRPN, SPTAN1, STAMBP, TOE1, TRAPPC6B, TREX1, TSEN15, TSEN2, TSEN34, TSEN54, TUBGCP2, VARS1, VRK1, ZNHIT3, ZSWIM6

Identifier: HP:0005484
Synonyms: Acquired microcephaly; Deceleration of head growth; Microcephaly, acquired; Microcephaly, postnatal; Postnatal deceleration of head circumference; Postnatal microcephaly
Parent terms: is a Microcephaly
Child terms with annotated genes: Progressive microcephaly (94); Cessation of head growth (6)
